Organism: Rattus norvegicus
Source: miEAA, GO Annotations indirect mature

microRNAs (2):
- rno-miR-1-3p
- rno-miR-203a-3p

microRNA set: regulation of bone mineralization (GO:0030500)
